GO term: antennal joint morphogenesis
Species: Drosophila melanogaster
Database: Gene Ontology annotations
Description: The process in which the anatomical structures of the antennal joint are generated and organized.
Identifier: GO:0048801
Parent terms: is a post-embryonic animal morphogenesis; part of antennal joint development; part of antennal morphogenesis
Aspect: biological process
Evidence codes: IMP mutant phenotype

Genes annotated directly (1):
- ato (atonal): involved in, IMP PMID:12203727
